microcephaly 14, primary, autosomal recessive
Homo sapiens, GenCC gene-disease validity submissions

Identifier: MONDO:0014623

Genes (1):
- SASS6 (SAS-6 centriolar assembly protein): moderate (autosomal recessive, Ambry Genetics); strong (autosomal recessive, Labcorp Genetics (formerly Invitae)) PMID:24951542 PMID:29096039; strong (autosomal recessive, PanelApp Australia) PMID:24951542 PMID:30639237; moderate (autosomal recessive, G2P) PMID:24951542 PMID:30639237
